Organism: Xenopus laevis
Source: Alliance of Genome Resources disease annotations
Evidence codes: IEA electronic annotation

Associated genes (2):
- inpp4a.L (inositol polyphosphate-4-phosphatase type I A L homeolog): implicated via orthology, IEA based on INPP4A (Hsa)
- inpp4a.S (inositol polyphosphate-4-phosphatase type I A S homeolog): implicated via orthology, IEA based on INPP4A (Hsa)

Disease: neurodevelopmental disorder with growth impairment, quadriparesis, and poor or absent speech
An autosomal recessive intellectual developmental disorder characterized by global developmental delay, delayed walking or inability to walk, moderate to profoundly impaired intellectual development with poor or absent speech, and poor overall growth, often with microcephaly that has material basis in homozygous mutation in the INPP4A gene gene on chromosome 2q11.
Identifier: DOID:0070811
Synonyms: NEDGQS
Parent terms: is a autosomal recessive intellectual developmental disorder; is a speech disorder
